BIBF0775
Homo sapiens, Probes & Drugs

Targets (5):
- ALK (ALK receptor tyrosine kinase): biochemical pActivity 5.4
- KDR (kinase insert domain receptor): cellular pActivity 5.84
- PDGFRA (platelet derived growth factor receptor alpha): biochemical pActivity 6.05
- TGFBR1 (transforming growth factor beta receptor 1): biochemical pActivity 7.47; cellular pActivity 6.98
- TGFBR2 (transforming growth factor beta receptor 2): biochemical pActivity 4.72
